microRNA set: AC013733.3
Species: Homo sapiens
Database: miEAA, NPInter mature

microRNAs (1):
- hsa-miR-216a-3p
